Curated Gene Ontology annotations of one organism
Evidence codes: EXP inferred from experiment; IMP mutant phenotype

extracellular region (cellular component, GO:0005576)
- P0C023 (M-myrmeciitoxin-Mp2b): located in, EXP PMID:15019477
- Q07932 (M-myrmeciitoxin-Mp1): located in, EXP PMID:8866004; located in, IMP PMID:15639237
- Q26464 (M-myrmeciitoxin-Mp2a): located in, EXP PMID:8605256

defense response to Gram-negative bacterium (biological process, GO:0050829)
- Q07932: involved in, IMP PMID:15639237

defense response to Gram-positive bacterium (biological process, GO:0050830)
- Q07932: involved in, IMP PMID:15639237

hemolysis in another organism (biological process, GO:0044179)
- Q07932: involved in, IMP in interaction with taxon 9606 PMID:15639237

Organism: Myrmecia pilosula
